AP000662.4
Homo sapiens, miEAA, NPInter mature

microRNAs (5):
- hsa-miR-205-5p
- hsa-miR-338-3p
- hsa-miR-149-3p
- hsa-miR-29a-5p
- hsa-miR-29b-2-5p
